# malignant pleural mesothelioma

Organism: Caenorhabditis elegans
Source: Alliance of Genome Resources disease annotations
Evidence codes: IEA electronic annotation

A pleural cancer that has material basis in mesothelium cells.

Associated genes (20):
- aat-1 (Large neutral amino acids transporter small subunit 1): marker via orthology, IEA based on SLC7A5 (Hsa)
- aat-2 (Amino Acid Transporter): marker via orthology, IEA based on SLC7A5 (Hsa)
- aat-3 (Large neutral amino acids transporter small subunit 1): marker via orthology, IEA based on SLC7A5 (Hsa)
- acr-10 (AcetylCholine Receptor): implicated via orthology, IEA based on CHRNA7 (Hsa)
- acr-11 (AcetylCholine Receptor): implicated via orthology, IEA based on CHRNA7 (Hsa)
- acr-14 (AcetylCholine Receptor): implicated via orthology, IEA based on CHRNA7 (Hsa)
- acr-15 (Acetylcholine receptor subunit alpha-type acr-15): implicated via orthology, IEA based on CHRNA7 (Hsa)
- acr-16 (Acetylcholine receptor subunit alpha-type acr-16): implicated via orthology, IEA based on CHRNA7 (Hsa)
- acr-19 (AcetylCholine Receptor): implicated via orthology, IEA based on CHRNA7 (Hsa)
- acr-25 (AcetylCholine Receptor): implicated via orthology, IEA based on CHRNA7 (Hsa)
- acr-7 (Acetylcholine receptor subunit alpha-type acr-7): implicated via orthology, IEA based on CHRNA7 (Hsa)
- acr-9 (AcetylCholine Receptor): implicated via orthology, IEA based on CHRNA7 (Hsa)
- ceh-2 (Homeobox protein ceh-2): marker via orthology, IEA based on EMX2 (Hsa)
- eat-2 (Neuronal acetylcholine receptor subunit eat-2): implicated via orthology, IEA based on CHRNA7 (Hsa)
- jmjd-3.2 (JmjC domain-containing protein): marker via orthology, IEA based on KDM6A (Hsa)
- mes-2 (Histone-lysine N-methyltransferase mes-2): marker via orthology, IEA based on EZH2 (Hsa)
- met-1 (Histone-lysine N-methyltransferase): marker via orthology, IEA based on SETD2 (Hsa) | implicated via orthology, IEA based on SETD2 (Hsa)
- mlh-1 (DNA mismatch repair protein S5 domain-containing protein): marker via orthology, IEA based on MLH1 (Hsa)
- nfm-1 (FERM domain-containing protein): implicated via orthology, IEA based on NF2 (Hsa)
- utx-1 (JmjC domain-containing protein): marker via orthology, IEA based on KDM6A (Hsa)

Identifier: DOID:7474
Synonyms: malignant mesothelioma of pleura
Parent terms: is a respiratory system cancer; is a malignant mesothelioma; is a pleural cancer
